GO term: establishment or maintenance of cell polarity
Species: Homo sapiens
Database: Gene Ontology annotations
Description: Any cellular process that results in the specification, formation or maintenance of anisotropic intracellular organization or cell growth patterns.
Identifier: GO:0007163
Parent terms: is a cellular process
Child terms with annotated genes: establishment or maintenance of polarity of embryonic epithelium (2); establishment or maintenance of polarity of follicular epithelium (1); establishment of cell polarity (104); maintenance of cell polarity (12); establishment or maintenance of cytoskeleton polarity (7); establishment or maintenance of neuroblast polarity (3); establishment or maintenance of bipolar cell polarity (36); establishment or maintenance of monopolar cell polarity (14); establishment or maintenance of cell polarity regulating cell shape (4)
Aspect: biological process
Evidence codes: IBA biological aspect of ancestor; IDA direct assay; IEA electronic annotation; IMP mutant phenotype; ISS sequence or structural similarity; NAS non-traceable author statement; TAS traceable author statement

Genes annotated directly (28):
- ACTB (actin beta): involved in, IMP (occurs in intestinal epithelial cell) PMID:22855531
- CAP1 (cyclase associated actin cytoskeleton regulatory protein 1): involved in, TAS PMID:1406678; IEA
- CAP2 (cyclase associated actin cytoskeleton regulatory protein 2): involved in, TAS PMID:7962207; IEA
- CARMIL2 (capping protein regulator and myosin 1 linker 2): involved in, IDA PMID:19846667
- CCL4 (C-C motif chemokine ligand 4): involved in, TAS PMID:9759849
- CD3G (CD3 gamma subunit of T-cell receptor complex): involved in, IMP PMID:12407027
- CDC42 (cell division cycle 42): involved in, TAS PMID:11260256
- CDC42BPB (CDC42 binding protein kinase beta): involved in, TAS PMID:9418861
- CLASP1 (cytoplasmic linker associated protein 1): involved in, NAS PMID:15928712; NAS PMID:28491287
- CLASP2 (cytoplasmic linker associated protein 2): involved in, TAS PMID:15928712; NAS PMID:28491287; IEA
- CRB1 (crumbs cell polarity complex component 1): involved in, TAS PMID:10508521; IEA
- DCHS2 (dachsous cadherin-related 2): involved in, IEA
- DLG1 (discs large MAGUK scaffold protein 1): involved in, TAS PMID:12766944
- DLG5 (discs large MAGUK scaffold protein 5): involved in, IEA
- ERC1 (ELKS/RAB6-interacting/CAST family member 1): involved in, NAS PMID:28491287
- KANK1 (KN motif and ankyrin repeat domains 1): involved in, NAS PMID:28491287
- KANK2 (KN motif and ankyrin repeat domains 2): involved in, NAS PMID:28491287
- KIF21A (kinesin family member 21A): involved in, NAS PMID:28491287
- MAP7 (microtubule associated protein 7): involved in, TAS PMID:8408219
- PARD3 (par-3 family cell polarity regulator): involved in, TAS PMID:10934474; TAS PMID:14676191; IEA
- PARD6B (par-6 family cell polarity regulator beta): involved in, TAS PMID:14676191; IBA
- PARVA (parvin alpha): involved in, ISS; IEA
- PHLDB2 (pleckstrin homology like domain family B member 2): involved in, NAS PMID:28491287
- PPFIA1 (PPFI scaffold protein A1): involved in, NAS PMID:28491287
- PPFIBP1 (PPFIB scaffold protein 1): involved in, NAS PMID:28491287
- PRICKLE1 (prickle planar cell polarity protein 1): involved in, IEA
- SFRP5 (secreted frizzled related protein 5): involved in, TAS PMID:10072424
- SPN (sialophorin): involved in, TAS PMID:10753822

Genes annotated directly: involved in, IBA (20):
- FSCN2 (fascin actin-bundling protein 2, retinal)
- RHOG (ras homolog family member G)
- RAC1 (Rac family small GTPase 1)
- RHOBTB2 (Rho related BTB domain containing 2)
- RHOBTB1 (Rho related BTB domain containing 1)
- FRYL (FRY like transcription coactivator)
- SPINT2 (serine peptidase inhibitor, Kunitz type 2)
- KIAA1614 (KIAA1614)
- RRAS2 (RAS related 2)
- RRAS (RAS related)
- RERG (RAS like estrogen regulated growth inhibitor)
- FSCN1 (fascin actin-bundling protein 1)
- PARD6A (par-6 family cell polarity regulator alpha)
- RAC3 (Rac family small GTPase 3)
- PARD6G (par-6 family cell polarity regulator gamma)
- MRAS (muscle RAS oncogene homolog)
- ANKRD6 (ankyrin repeat domain 6)
- FRY (FRY microtubule binding protein)
- RAC2 (Rac family small GTPase 2)
- FSCN3 (fascin actin-bundling protein 3)

Complexes and other annotated entities (2):
- Cortical microtubule stabilization complex, KANK1 variant: involved in, NAS PMID:28491287
- Cortical microtubule stabilization complex, KANK2 variant: involved in, NAS PMID:28491287

Further genes annotated to more specific terms (123):
DOCK7 KAT5 TRAF3IP2 ARHGEF11 DST FRMD4A CCL19 WDR1 INSC CCR7 NUMA1 FBF1 CCDC66 CENPA KIF2C SKA3 GOLPH3 CAMSAP3 FGF13 FOXJ1 HTT ARL14 KIF25 MAPRE1 CRB2
PDLIM1 ARHGEF2 RHOJ MPP7 CRTAM FERMT1 HDAC3 INPPL1 DLG2 ZW10 MSN MISP DLG4 MYO18A BCCIP ANK1 RHOA SAPCD2 CLIC4 FAM89B PTK2 PAK1 NDE1 SKA2 CDK5RAP2
MOS GSK3B OOEP FRMD4B PATJ ATN1 CRB3 GNAI1 RAB11FIP2 PARVG PDCD6IP MARK2 GPSM1 MYO9A CCL21 WNT7B NSFL1C AMOT CYTH3 GJA1 AQP1 RHOV NDEL1 CYTH1 DCTN1
LMNA PARD3B RHOQ PRKCI SH3BP1 GPSM2 EPHB1 ARHGAP35 MTCL1 BRSK1 ITGB1 NDC80 AMOTL1 OPHN1 PRKCZ AMOTL2 PAFAH1B1 LLGL2 NCKAP1L LRRC7 NHERF1 SLC9A1 SDCCAG8 DLG3 STK11
SCRIB SPDL1 PARVB ALPK2 UBXN2B MAP4 PKHD1 ENKD1 BRSK2 SYNE4 SNX27 PALS1 FEZ1 CKAP5 WWC1 RAB10 RHOU LLGL1 DYNLT1 SIPA1L3 ANKFN1 SLC9A6 SKA1
